Organism: Homo sapiens
Source: Harmonizome dataset COSMIC Cell Line Gene Mutation Profiles
Set type: cell line
Association: gene-cell line associations by mutation of gene in cell line
Measurement: gene mutation by data aggregation

Genes (225):
ABCA10, CRACR2A, OR52D1, POTED, ZNF780B, FBN2, TM4SF18, COL19A1, FMN1, POLRMT, PPP4R3A, RSPO3, UNK, SYNJ1, DCN, HLA-C, KRTAP4-16, PLEKHO1, PPP1R10, BNIP1, EPHB4, FER1L6, OGN, DOCK6, CYP2U1,
DMPK, KBTBD3, RAP1GAP2, ZNF536, NEFH, ADAM11, ADGRA3, WDR64, LILRA6, BCAP29, DZIP1, ACAP2, ALDH6A1, EDIL3, ITGA11, MUC16, BIK, AHNAK2, INSIG2, SNRK, NUCLEOLIN, PTX4, NWD1, NEK1, CCNG1,
ERCC6, SLC22A7, ZNF468, BCAS1, RPN1, PRDM2, MUC20, ASAH1, ENO2, MTMR8, PBX4, LONP1, GAK, PLEKHA6, KIAA1671, GPR174, PNPLA3, TXNRD1, TKT, DNAH10, ADAMTS7, MLXIPL, ADAMTS3, MAP3K19, PTK2B,
PRKDC, GRTP1, CCDC141, ADAMTS16, RGS12, RAB3GAP1, AFAP1, AFF3, CD2BP2, OR13A1, SAG, MYH14, FAM111B, TACO1, KRT16, TRRAP, HUWE1, KSR1, MCF2L, IGSF10, CYP7B1, OR5AK2, HLA-G, FCGBP, CREBBP,
LRP1, CNTN6, METTL18, DENND4C, LYST, PSG2, ZNF594, DENND4B, SSBP3, ZNF492, CMYA5, CCDC144A, DAB2IP, CAPN15, CEP164, RNF6, BGN, ZNF831, PTPN23, KRT14, PABPC1, GNB4, DCLRE1A, MYO1A, KRT2,
UBOX5, NR2E3, ANAPC7, D2HGDH, ZNF814, PRG4, PRTFDC1, IFT140, AP2A1, IL25, TESPA1, PUM3, SERPINC1, DKKL1, KIT, GPS2, ACIN1, CNOT12, FCRL5, MEGF8, TACC2, TCHP, SGSM2, KIR2DL1, PSMD11,
CACNA1C, NHSL1, POLR2A, TTLL1, FFAR3, KIR2DL3, FOCAD, ZNF518B, EFR3B, SNX9, MON2, FILIP1, ZC3H13, SRRM1, CCDC158, ZMYND15, GREB1L, PKD1L2, POTEC, ALDH16A1, PAQR7, SYTL5, FOXO1, SYTL3, HSP90AA1,
ZNF253, CRYBG1, NAV1, MUC4, MTHFD1L, PKHD1L1, DIO2, SMC4, ABL1, TMEM43, CEP97, ANKRD35, RGS3, FLG2, DPYS, TIA1, CSNK2A1, OPLAH, ACADSB, SECISBP2, SLC17A4, EIF3J, HERC2, SMARCC1, ANKRD18A,
SLC25A47, CSHL1, VAT1L, SLC5A2, PARP12, DISC1, FMO6P, CLSTN1, SLC35G2, AIG1, CCDC39, DOC2A, POGK, MRPS27, CHD5, MAPK15, SCARF2, CARD6, SEL1L2, AOC3, PLCD1, SYT15, TEKT3, RHPN2, ZSWIM5

Gene list: D-283MED
